Organism: Danio rerio
Source: FishEnrichr library Phenotype GeneRIF Predicted zscore
Set type: genes predicted for the term from their co-expression with genes already linked to it

Genes (97):
col4a6, actc2, trim63a, myo18aa, tbx5a, dtnba, her8a, stac3, ptch2, frem3, efnb2b, hspb7, naca, hoxc9a, qkia, hoxb1a, cdh2, frem1b, gpib, jam3b, chrnd, yap1, meox1, trpv4, smyd1b,
nppb, ephb4a, gli1, mef2ca, notch1b, tgfb2, gas6, wnt5b, efemp2a, myf5, rapsn, mybpc2b, col4a5, hsp90aa1.1, col18a1a, mcamb, tbx20, ewsr1a, hoxd4a, lfng, lama5, bmp10, fgf3, sulf1, cemip2,
flncb, meis3, lrrc39, vclb, cmlc1, dusp6, ybx1, popdc2, unc45b, neurog1, akt2, mustn1b, zeb1b, nppa, smo, wwtr1, alcama, myh10, kcnh6a, meis1b, znf503, msrb3, cav3, vdac2, plod1a,
hspb11, smad1, smyhc1, gata6, styxl2, lamb1a, cxcl12b, ppp2r3a, myo18ab, tnnt2c, rock2a, gja2, tnnt2a, rbm24a, dld, foxc1a, mylk3, igf2bp1, fbn3, gata5, isl2a, rnf207b

Set: cardiac muscle myoblast
